Organism: Homo sapiens
Source: Harmonizome dataset PFOCR Pathway Figure Associations 2023
Set type: pathway

Genes (10):
- BTK (Bruton tyrosine kinase)
- SYK (spleen associated tyrosine kinase)
- BLNK (B cell linker)
- RAC1 (Rac family small GTPase 1)
- RASGRP3 (RAS guanyl releasing protein 3)
- GRB2 (growth factor receptor bound protein 2)
- VAV3 (vav guanine nucleotide exchange factor 3)
- BCR (BCR activator of RhoGEF and GTPase)
- SRC (SRC proto-oncogene, non-receptor tyrosine kinase)
- PLD1 (phospholipase D1)

Gene list: PMC2606015__F9
Schematic view of the Vav family-regulated signaling pathways of DT40 B-cells (Pathway Figure Optical Character Recognition, )
Study: PMC2606015
Link: https://pfocr.wikipathways.org/figures/PMC2606015__F9.html
